Organism: Homo sapiens
Source: Enrichr library DSigDB
Set type: genes related to a drug: targets, kinase assay hits, perturbation signatures and literature links
Resource: http://tanlab.ucdenver.edu/DSigDB/DSigDBv1.0/

Genes (11):
- AR (androgen receptor)
- CES2 (carboxylesterase 2)
- CYP3A4 (cytochrome P450 family 3 subfamily A member 4)
- ESR1 (estrogen receptor 1)
- FOLH1 (folate hydrolase 1)
- HSPB1 (heat shock protein family B (small) member 1)
- KLK3 (kallikrein related peptidase 3)
- NKX3-1 (NK3 homeobox 1)
- NR1I2 (nuclear receptor subfamily 1 group I member 2)
- PPARG (peroxisome proliferator activated receptor gamma)
- TMPRSS2 (transmembrane serine protease 2)

Gene list: Tetramethrin CTD 00000484
